Relations of Homo sapiens CD69 in curated interaction databases, through Pathway Commons

CD69 interacts with ATP6V0C (IntAct/BioGRID) [PMID 32296183]; BRICD5 (IntAct/BioGRID) [PMID 32296183]; CADM4 (IntAct/BioGRID) [PMID 28514442, 33961781]; CLDN1 (IntAct/BioGRID) [PMID 32296183]; DDAH1 (BioGRID) [PMID 33961781]; EBP (IntAct/BioGRID) [PMID 32296183]; ERICH5 (IntAct/BioGRID) [PMID 28514442]; GNAO1 (IntAct/BioGRID) [PMID 28514442]; MAL (IntAct/BioGRID) [PMID 32296183]; NCS1 (BioGRID) [PMID 33961781]; NINJ2 (IntAct/BioGRID) [PMID 32296183]; PALM3 (IntAct/BioGRID) [PMID 28514442, 33961781]; PMP22 (IntAct/BioGRID) [PMID 32296183]; PYGB (IntAct/BioGRID) [PMID 28514442]; RHOA (BioGRID) [PMID 33961781]; RPRM (IntAct/BioGRID) [PMID 32296183]; S1PR1 (IntAct/DIP) [PMID 16525420]; SLC35B2 (IntAct/BioGRID) [PMID 32296183]; SMARCB1 (IntAct/BioGRID) [PMID 27229929]; STRIT1 (IntAct) [PMID 32296183]; TMEM190 (IntAct/BioGRID) [PMID 25416956, 32296183]; TSPO2 (IntAct/BioGRID) [PMID 32296183]; UPK1B (IntAct/BioGRID) [PMID 32296183].